Organism: Homo sapiens
Source: Enrichr library GO Biological Process 2026
Set type: genes annotated to a Gene Ontology biological process
Resource: http://www.geneontology.org/

Genes (28):
ACTG1, ALMS1, ASAP3, CDC42, CX3CL1, FHOD1, LIMA1, LIMK1, MTSS1, PFN1, PFN2, PFN3, PLEK, PRKN, PTGER4, RAB40B, RAC1, ROCK1, ROCK2, SHANK1, SHANK3, SLC9A1, SYNPO, SYNPO2, SYNPO2L,
TSC1, VIL1, WAS

Set: Regulation of Actin Filament Bundle Assembly (GO:0032231)
